# BL2126 (HDAC3)

Organism: Homo sapiens
Source: Harmonizome dataset NURSA Protein Complexes
Set type: protein complex
Association: protein-protein complex associations by identification of protein in complex recovered using IP-MS
Measurement: protein complex by immuno-precipitation followed by mass spectrometry

Genes (76):
PTBP1, TCOF1, ACTG1, HSPA1L, PHF8, TOX2, ECT2, POLR1G, LMNA, RFC4, TUBB4B, HSPA6, MAD1L1, DSP, HSPA8, HNRNPK, HNRNPU, POLR1A, USP25, SSBP3, HROB, KIF5C, HSPA5, RAD50, TUBB2A,
KIF23, PC, SPTBN1, POLDIP3, XRCC6, DDX17, TUBA3E, RACGAP1, U2AF1, AP2B1, SHOC1, POLR1C, GTF2I, DDX46, SMARCE1, TUBB6, TBL3, DDX5, DDX47, ATXN1L, ZNF572, NOLC1, KIF18A, ATF7IP, CEP76,
ACTG2, C4B, EIF4ENIF1, HSPA2, NAIF1, TOP2A, HSP90AB1, DDX39A, DDB1, FAM161A, HSP90AA1, MED30, HSPA1B, TUBB, EIF4A3, THEM4, PBRM1, DCD, RFC1, SSBP4, TCP10L3, EEF1A1, CORO1C, SMARCC2, MATR3,
POLR1B
